GO term: type 1 vasoactive intestinal polypeptide receptor binding
Species: Rattus norvegicus
Database: Gene Ontology annotations
Description: Binding to a type 1 vasoactive intestinal polypeptide receptor.
Identifier: GO:0031891
Synonyms: type 2 PACAP receptor binding
Parent terms: is a vasoactive intestinal polypeptide receptor binding
Aspect: molecular function
Evidence codes: ISO sequence orthology; ISS sequence or structural similarity

Genes annotated directly (2):
- Adcyap1 (adenylate cyclase activating polypeptide 1): enables, ISS; ISO
- Vip (vasoactive intestinal peptide): enables, ISS; ISO
